Organism: Homo sapiens
Source: GenCC gene-disease validity submissions

Genes (5):
- ELANE (elastase, neutrophil expressed): supportive (autosomal dominant, Orphanet)
- CLPB (ClpB family mitochondrial disaggregase): supportive (autosomal dominant, Orphanet) PMID:34115842
- SRP19 (signal recognition particle 19): supportive (autosomal dominant, Orphanet) PMID:36223592
- TCIRG1 (T cell immune regulator 1, ATPase H+ transporting V0 subunit a3): supportive (autosomal dominant, Orphanet) PMID:24753205
- GFI1 (growth factor independent 1 transcriptional repressor): supportive (autosomal dominant, Orphanet) PMID:12778173

Disease: autosomal dominant severe congenital neutropenia
Identifier: MONDO:0008742
